Organism: Canis lupus familiaris
Source: Gene Ontology annotations
Aspect: cellular component
Evidence codes: IEA electronic annotation

Genes annotated directly (2):
- SCN10A (sodium voltage-gated channel alpha subunit 10): located in, IEA
- SCN11A (sodium voltage-gated channel alpha subunit 11): located in, IEA

GO term: C-fiber
The axon of a dorsal root ganglion cell that are responsive to pain and temperature. C-fibers are small in diameter (0.2-1.5 um) and unmyelinated.
Identifier: GO:0044299
Synonyms: C-fibre
Parent terms: is a axon
